K63-linked deubiquitinase activity
Dictyostelium discoideum, Gene Ontology annotations

Hydrolysis of a ubiquitin unit from a ubiquitinated protein linked via the Lys63 residue of ubiquitin.

Identifier: GO:0061578
Synonyms: K63-specific deubiquitinase activity; Lys63-specific deubiquitinase activity
Parent terms: is a deubiquitinase activity
Aspect: molecular function
Evidence codes: IBA biological aspect of ancestor; IEA electronic annotation

Genes annotated directly (2):
- DDB_G0285907 (OTU domain containin protein): enables, IBA
- DG1039 (MPN/PAD-1 domain-containing protein): enables, IEA; IBA
